Organism: Homo sapiens
Source: Harmonizome dataset GO Biological Process Annotations 2023
Set type: biological process
Association: gene-biological process associations from curated gene annotations
Measurement: association by literature curation

Genes (58):
- ACER1 (alkaline ceramidase 1)
- ELOVL7 (ELOVL fatty acid elongase 7)
- GBGT1 (globoside alpha-1,3-N-acetylgalactosaminyltransferase 1 (FORS blood group))
- ORMDL2 (ORMDL sphingolipid biosynthesis regulator 2)
- FA2H (fatty acid 2-hydroxylase)
- ACER3 (alkaline ceramidase 3)
- DEGS2 (delta 4-desaturase, sphingolipid 2)
- ST3GAL6 (ST3 beta-galactoside alpha-2,3-sialyltransferase 6)
- CERS5 (ceramide synthase 5)
- CERS2 (ceramide synthase 2)
- SGMS2 (sphingomyelin synthase 2)
- ST3GAL4 (ST3 beta-galactoside alpha-2,3-sialyltransferase 4)
- GDF1 (growth differentiation factor 1)
- PRKD2 (protein kinase D2)
- ELOVL5 (ELOVL fatty acid elongase 5)
- PRKD3 (protein kinase D3)
- SCCPDH (saccharopine dehydrogenase (putative))
- PRKD1 (protein kinase D1)
- ST8SIA6 (ST8 alpha-N-acetyl-neuraminide alpha-2,8-sialyltransferase 6)
- DEGS1 (delta 4-desaturase, sphingolipid 1)
- SGMS1 (sphingomyelin synthase 1)
- PLPP3 (phospholipid phosphatase 3)
- ST3GAL2 (ST3 beta-galactoside alpha-2,3-sialyltransferase 2)
- B3GNT5 (UDP-GlcNAc:betaGal beta-1,3-N-acetylglucosaminyltransferase 5)
- SPTSSA (serine palmitoyltransferase small subunit A)
- CERS4 (ceramide synthase 4)
- SPTLC2 (serine palmitoyltransferase long chain base subunit 2)
- SPHK2 (sphingosine kinase 2)
- PLPP2 (phospholipid phosphatase 2)
- ELOVL1 (ELOVL fatty acid elongase 1)
- HACD4 (3-hydroxyacyl-CoA dehydratase 4)
- CERS6 (ceramide synthase 6)
- SPTLC1 (serine palmitoyltransferase long chain base subunit 1)
- ALDH3B2 (aldehyde dehydrogenase 3 family member B2)
- SPHK1 (sphingosine kinase 1)
- PLPP1 (phospholipid phosphatase 1)
- SPTSSB (serine palmitoyltransferase small subunit B)
- ORMDL3 (ORMDL sphingolipid biosynthesis regulator 3)
- SGPP2 (sphingosine-1-phosphate phosphatase 2)
- SPTLC3 (serine palmitoyltransferase long chain base subunit 3)
- HACD1 (3-hydroxyacyl-CoA dehydratase 1)
- HACD2 (3-hydroxyacyl-CoA dehydratase 2)
- CERS3 (ceramide synthase 3)
- ALDH3B1 (aldehyde dehydrogenase 3 family member B1)
- HACD3 (3-hydroxyacyl-CoA dehydratase 3)
- SPNS2 (SPNS lysolipid transporter 2, sphingosine-1-phosphate)
- KDSR (3-ketodihydrosphingosine reductase)
- ORMDL1 (ORMDL sphingolipid biosynthesis regulator 1)
- SGPL1 (sphingosine-1-phosphate lyase 1)
- SAMD8 (sterile alpha motif domain containing 8)
- ELOVL6 (ELOVL fatty acid elongase 6)
- SGPP1 (sphingosine-1-phosphate phosphatase 1)
- ELOVL3 (ELOVL fatty acid elongase 3)
- ELOVL4 (ELOVL fatty acid elongase 4)
- ACER2 (alkaline ceramidase 2)
- PPM1L (protein phosphatase, Mg2+/Mn2+ dependent 1L)
- ELOVL2 (ELOVL fatty acid elongase 2)
- CSNK1G2 (casein kinase 1 gamma 2)

Gene set: membrane lipid biosynthetic process
The chemical reactions and pathways resulting in the formation of membrane lipids, any lipid found in or associated with a biological membrane. (Gene Ontology, GO_0046467)
Link: http://amigo.geneontology.org/amigo/term/GO_0046467
